JUN (Jun proto-oncogene, AP-1 transcription factor subunit)
Homo sapiens, ChEA3 tissue library, adipose

Content: genes co-expressed with the factor in samples of this tissue

Co-expressed genes (300):
KLF4, FOSB, DUSP1, IER2, PPP1R15A, FOS, NFKBIZ, JUNB, ZFP36, EGR1, PLSCR2, NR4A1, PLK3, CSRNP1, EGR3, SOCS3, GADD45B, SLC25A25, RHOB, MARK2P8, ATF3, NR4A2, ITPRIP, JUND, MCL1,
SGK1, CEBPD, CH507-42P11.8, MYC, CXCL2, C11orf96, PNRC1, TLNRD1, RP11-631M6.3, SLC10A1, ARID5A, SERTAD1, BHLHE40, RP11-254B13.4, SLC2A3, RP11-462D18.2, ETF1P2, BRD1, KLF2, RGPD5, NFASC, UBR4, HIVEP1, GPRC5A, EGR2,
BANF1P1, RP11-958N24.1, KLF6, TCF21, GATA6, ELL, MAFK, CHCHD4P5, CCNJP2, DPRXP1, TEDC1, RP11-739N20.3, AP004290.1, PKD1P6, CRISPLD2, PPP1R15B, AC010240.2, MUSK, SAMD4B, RPS16P5, SBNO2, FABP2, FOSL2, PKD1P1, FDPSP3,
HES1, ADAMTS1, RP11-384A12.1, ZFP36L1, HBEGF, TULP2, KCNE4, SOX17, RP11-16E23.4, METRNL, NR4A3, CTD-2381F24.1, ZNF516, RP11-397P13.6, PIM1, JMJD6, BTG2, HLX, RPL3P6, CAP2P1, SEMA4C, ATP6V0E1P1, RP11-452K12.6, HSPA1A, KLHL26,
ZNF460, DLC1, PKD1, MIDN, HCFC1, LRP1, FBLN2, MRTFA, SEC16A, RARA, LINGO3, SOD2, IGF1R, DYNLT4, MEF2D, METTL15P1, UBE2CP3, ITPR1, BCOR, PPP1R10, ADRA2C, CH25H, HSPD1P11, BRD7P4, KLC1,
TVP23CP1, PHRF1, RFX2, ARID5B, PPRC1, CTDP1, RP11-342F17.1, PRELID1P3, ART1, RP11-571F15.2, KCNJ12, ABL1, USP36, THBD, DOT1L, C11orf91, NKX3-2, WEE1, GAK, RP11-1212A22.1, TSC22D2, FAT4, KCNK1, ATP5PBP1, RP11-293A21.2,
FER1L4, RRP12, ZNF609, HERC2, RUSC2, ENTPD7, ICAM4, LRRC8A, ERF, AC067945.3, VGLL4, SIK1, DIRAS2, TNRC18, BARX1, ZNF407, RP11-380G5.3, NDEL1, ADGRD1, LATS2, RPL6P12, AL136097.1, FAM193A, RAI1, RP11-301G23.1,
GATAD2A, NFATC1, OMG, HUWE1, NALCN, MELTF, NLRP3, TGIF1, TICAM1, KCNK6, KRT18P22, INTS1, PAK4, ACTG1P14, AC006355.3, CABIN1, SPATA31G1, THBS2, TRRAP, HECTD4, AC005042.2, PCNT, HIC2, CUX1, RLIMP1,
CCN1, CIMAP1A, KDM6B, ZNF142, AC009060.1, NCOR2, RP11-779O18.2, ADAMTS4, VPS13D, DNAH11, AC138744.2, RTEL1-TNFRSF6B, PAPPA2, FCF1P5, STAB1, KDM4B, HEG1, C2CD4B, WHRN, MACF1, MEGF6, CRYBA1, ERN1, LMNA, CLCF1,
CREBBP, CNKSR3, NTNG2, RP11-117N2.2, MTCO3P15, RP3-431A14.4, TNS4, LETM2, HIC1, ANKRD11, RPL12P24, RNF216, TRIB1, DMWD, OSBPL5, AK3P5, KLHL29, AC002366.3, AC002543.2, HIVEP2, CLEC16A, ORAI2, RP11-271C24.3, RP11-142L1.3, MAP3K14,
TIPARP, RELL1, ACTG1P18, GOLGA3, DUSP5, FCAR, RP11-484L7.2, TAS2R63P, ABC7-42404400C24.1, SMCR8, ATP11A, CLDN19, MAP3K8, PRKCG, PDPN, RP11-193I22.2, HDAC5, ZNF415P1, IER5L, TMEM14EP, GADD45A, RP11-767L7.1, NTN1, PDLIM3, FHDC1,
TREH, TAFA2, PSMD10P2, EP300, SNAI1, PHLPP1, CITED2, MYO9B, FOXK1, EHMT1, WDR90, TUT7, DLG5, KLHL15, SRF, NR1H2, TNXB, HSPG2, AC079807.3, ZSWIM4, AC073052.1, RPS20P22, ZNF598, ANKRD17, PLEKHG7
